GO term: positive regulation of microtubule nucleation
Species: Arabidopsis thaliana
Database: Gene Ontology annotations
Description: Any process that increases the rate, frequency or extent of microtubule nucleation. Microtubule nucleation is the 'de novo' formation of a microtubule, in which tubulin heterodimers form metastable oligomeric aggregates, some of which go on to support formation of a complete microtubule. Microtubule nucleation usually occurs from a specific site within a cell.
Identifier: GO:0090063
Parent terms: is a regulation of microtubule nucleation; is a positive regulation of microtubule polymerization
Regulates: positively regulates microtubule nucleation
Aspect: biological process
Evidence codes: IDA direct assay

Genes annotated directly (2):
- SPC98 (spindle pole body component 98): involved in, IDA PMID:20935636
- AT5G17410 (Spc97 / Spc98 family of spindle pole body (SBP) component): involved in, IDA PMID:20935636
